Organism: Mus musculus
Source: miEAA, GO Annotations indirect mature

microRNAs (6):
mmu-miR-1192 mmu-miR-290a-5p mmu-miR-292a-5p mmu-miR-3065-5p mmu-miR-339-5p mmu-miR-495-3p

microRNA set: eosinophil fate commitment (GO:0035854)
